GO term: ABC-type glutathione S-conjugate transporter activity
Species: Saccharomyces cerevisiae S288C
Database: Gene Ontology annotations
Description: Catalysis of the reaction: an S-substituted glutathione(in) + ATP + H2O = an S-substituted glutathione(out) + ADP + phosphate + H+.
Identifier: GO:0015431
Synonyms: ATP-dependent glutathione S-conjugate export pump; GS-X pump; MRP1/GS-X pump
Parent terms: is a ABC-type transporter activity; is a sulfur compound transmembrane transporter activity
Aspect: molecular function
Evidence codes: EXP inferred from experiment; IDA direct assay; IEA electronic annotation

Genes annotated directly (2):
- YOR1 (ATP-binding cassette transporter YOR1): enables, EXP PMID:16814918; IEA
- YCF1 (ATP-binding cassette glutathione S-conjugate transporter YCF1): enables, IDA PMID:10220408; IDA PMID:12383937; IDA PMID:12755704; IDA PMID:9217966; 1 more
